Transcription factor: FOXJ3 (forkhead box J3)
Species: Homo sapiens
Database: ChEA3, Enrichr query co-occurrence library
Content: the 300 genes that most often appear with the factor in gene lists submitted for enrichment analysis

Co-occurring genes (298):
NCOA3, BHLHE40, EGR1, TRAF3, CTDSP2, EPRS1, HOOK2, NR3C1, JUN, HOOK1, SPEN, MYC, HHAT, PUM1, ZMIZ1, MACF1, POLR1B, ZMYM2, DDIT4, CREB1, NRIP1, MBNL1, ARID5B, HIF1A, CDKN1A,
KDM5B, FOXO3, PDPK1, DMTF1, PXDN, KAT6B, ARID1A, POLR1G, FOS, NFATC3, NFAT5, PTK2, ETS1, PAFAH1B1, SRCAP, WNK1, GNAS, ARHGEF12, TRIM33, TIPARP, RERE, MAT2A, KAT6A, FEM1C, KLF6,
AFF4, ATF6, MTF2, PRRC2C, EIF5, APP, DYRK1A, GADD45A, PUM2, CBLB, FOXP1, LCOR, WAC, CSNK1A1, ATXN2, IGF1R, SMAD3, MYCBP2, MAP4K4, TCERG1, CHD6, PKN1, POU2F1, CAMSAP2, TJP1,
SLC38A2, CLTC, KDM3A, HSPA8, CCND1, PTPRF, IQGAP1, NCOR2, KMT2C, TGFBR2, RASA1, ZNF148, INSIG1, LRIG1, CLSTN1, RREB1, GNPDA1, ASH1L, NIPBL, EFNA2, MEF2D, BBX, ANKRD12, CHD9, BPTF,
CREBBP, SPRED2, JMJD1C, ZFP36, GATD3, FBXO11, CNOT4, STAT1, ZNF292, CDKN1B, ZFHX3, BRWD1, NFIA, TXNRD1, RTN4, KIF1B, MEF2A, FNBP4, EIF4G2, GADD45B, DDR2, PHIP, SLC38A1, HSPA4, CAB39,
RSBN1, MBD1, PRNP, GDNF, E2F2, GSK3B, BCLAF1, G3BP1, RGS2, VAV3, KLHL21, TRIB1, CLIC4, IRF2BP2, TLK2, ARID4B, EP300, APBB2, NFE2L2, SP3, CLOCK, PIK3R1, SYNE2, CHD7, BCL6,
FAT1, HMOX1, PITRM1, SATB1, FOXO1, FOXN3, HP1BP3, FYN, SQSTM1, CRKL, HNRNPU, MED13L, TAOK1, AGO2, SERBP1, BTG1, APPBP2, PTP4A1, MED13, SNX13, TNRC6B, EFCAB14, MELTF, MATR3, DNTTIP2,
USP1, FAM20B, ZZZ3, DNAJB1, JARID2, AFF1, TIAM1, PPP2R5E, ZMYND8, RORA, SSBP2, MGAM, NFIB, EIF4G3, RAD23B, VGLL4, ARPP19, OGA, CSDE1, TCF12, SOX4, CSRP1, KLHL24, KMT2A, ELK4,
NUFIP2, YWHAZ, BAZ2A, SMG1, SPAG9, TSC22D2, RPRD2, KLF9, FAM117B, INSL3, TNPO1, UBR5, FLNB, MCL1, TUT4, ADAM10, JADE2, KTN1, TCF7L2, PBX1, ENAH, HNRNPR, LPP, SRRM1, NF1,
MBNL2, PARP1, TRIO, CD44, STAT3, RNF38, SP1, RUNX1, ATP11B, GATAD2B, ZMYM4, PTPN1, PTPN12, HEATR1, ARID2, SOCS2, NUP153, MYH9, TBL1XR1, TEAD1, TFRC, ETS2, DUSP12, CEMIP2, ROCK2,
TENT4A, TXLNA, NLRP6, CYTH1, ZFP36L1, LRRFIP1, CEP350, PHACTR4, WSB1, PHF3, PHC3, CDK6, SETD5, ANKRD10, CANX, IER3, ITM2C, HMGA2, ERBIN, SPTAN1, USP24, HIPK2, DNMT1, PPP1R12A, FHL2,
YBX1, DPYSL2, ATXN1, EIF4G1, NEDD4L, PTEN, ATP1B1, CHD2, MAPK9, GNB1, AARS1, CCDC6, CARMIL1, BRIP1, ARID1B, MLLT10, CTNND1, PHF21A, TSC22D3, MEF2C, CELSR1, EIF6, BCL2
